microRNA set: GO0034341 response to interferon gamma
Species: Homo sapiens
Database: miEAA, miRWalk GO mature

microRNAs (29):
hsa-miR-10a-5p, hsa-miR-146a-5p, hsa-miR-92a-3p, hsa-miR-183-5p, hsa-miR-18a-5p, hsa-miR-7-5p, hsa-miR-484, hsa-miR-16-5p, hsa-miR-142-3p, hsa-miR-24-3p, hsa-miR-26b-5p, hsa-miR-193b-3p, hsa-miR-550a-3p, hsa-miR-361-5p, hsa-miR-31-5p, hsa-miR-93-5p, hsa-miR-149-5p, hsa-miR-99a-5p, hsa-miR-335-5p, hsa-miR-192-5p, hsa-miR-744-5p, hsa-miR-130a-3p, hsa-let-7d-5p, hsa-let-7b-5p, hsa-miR-328-3p,
hsa-miR-153-3p, hsa-miR-1-3p, hsa-miR-124-3p, hsa-miR-215-5p
